regulation of cell differentiation (GO:0045595)
Drosophila melanogaster, FlyEnrichr library GO Biological Process 2018

Set type: genes annotated to a Gene Ontology biological process

Genes (45):
- Atg16 (Autophagy-related 16)
- Sox21a (Sox21a)
- Snoo (Sno oncogene)
- Mad (Mothers against dpp)
- Cka (Connector of kinase to AP-1)
- Apc2 (Adenomatous polyposis coli 2)
- gcm (glial cells missing)
- APC10 (Anaphase Promoting Complex subunit 10)
- aop (anterior open)
- Rac1 (Rac1)
- Ras85D (Ras oncogene at 85D)
- Cyt-b5 (Cytochrome b5)
- aos (argos)
- Taf8 (TBP-associated factor 8)
- Cenp-C (Centromeric protein-C)
- fuss (fussel)
- N (Notch)
- Tl (Toll)
- SMC2 (Structural maintenance of chromosomes 2)
- bab2 (bric a brac 2)
- Tsc1 (Tsc1)
- Tctp (Translationally controlled tumor protein)
- Mer (Merlin)
- sgg (shaggy)
- tkv (thickveins)
- Jra (Jun-related antigen)
- Alk (Anaplastic lymphoma kinase)
- Rab19 (Rab19)
- ex (expanded)
- pnt (pointed)
- asrij (asrij)
- Egfr (Epidermal growth factor receptor)
- pan (pangolin)
- Pvr (PDGF- and VEGF-receptor related)
- Nedd8 (Nedd8 ubiquitin like modifier)
- Apc (APC-like)
- hep (hemipterous)
- tum (tumbleweed)
- dpp (decapentaplegic)
- hop (hopscotch)
- usp (ultraspiracle)
- sl (small wing)
- CG11000 (uncharacterized protein)
- vers (versatile)
- vn (vein)
